# syndromic X-linked mental retardation Hough type

Organism: Rattus norvegicus
Source: Alliance of Genome Resources disease annotations
Evidence codes: IEA electronic annotation

A syndromic X-linked intellectual disability that is characterized by delayed development, intellectual disability, speech and language delay, and early-onset seizures and that has material basis in hemizygous or heterozygous mutation in the CNKSR2 gene on chromosome Xp22.

Associated genes (1):
- Cnksr2 (connector enhancer of kinase suppressor of Ras 2): implicated via orthology, IEA based on CNKSR2 (Hsa)

Identifier: DOID:0080242
Synonyms: CNKSR2-RELATED CONDITION; Houge-type X-linked syndromic mental retardation; intellectual developmental disorder, X-linked, syndromic, Houge type; INTELLECTUAL DISABILITY, X-LINKED, SYNDROMIC, HOUGE TYPE; MRXSHG
Parent terms: is a syndromic X-linked intellectual disability
